Curated gene-disease associations, Comparative Toxicogenomics Database
Organism: Homo sapiens
Each line gives the genes, then the name.

KAT6B (OMIM 603736) -> Young Simpson syndrome
FIG4 (OMIM 216340) -> Yunis Varon syndrome
SON (OMIM 617140) -> ZTTK SYNDROME
ATG16L1 (PMID 28694387) -> Zika Virus Infection
ATP6V1B2 (PMID 25915598); KCNH1 (PMID 25915598) -> Zimmerman Laband syndrome
SLC30A2 (PMID 17065149) -> Zinc Deficiency, Neonatal, due to Low Breast Milk Zinc
NECTIN1 (PMID 10932188) -> Zlotogora-Ogur syndrome
PIGL (OMIM 280000) -> Zunich neuroectodermal syndrome
SERPINA1 (PMID 17559149, 3485249) -> alpha 1-Antitrypsin Deficiency
AFP (OMIM 615969) -> alpha-Fetoprotein Deficiency
MAN2B1 (OMIM 248500) -> alpha-Mannosidosis
HBA1 (PMID 16798638); HBA2 (PMID 15182556, 16798638) -> alpha-Thalassemia
OSMR (OMIM 105250) -> amyloidosis IX
MANBA (OMIM 248510) -> beta-Mannosidosis
DBH (OMIM 223360) -> dopamine beta hydroxylase deficiency
TTN (PMID 11788824) -> familial dilated cardiomyopathy
DCC (PMID 28250456); ROBO3 (OMIM 607313) -> gaze palsy, familial horizontal, with progressive scoliosis
KRT75 (OMIM 612318) -> pseudofolliculitis barbae
ALDH5A1 (PMID 20018576, 23825041, 25641190, 29031482) -> succinic semialdehyde dehydrogenase deficiency
CCND1 (OMIM 193300); VHL (PMID 11171960) -> von Hippel-Lindau Disease
VWF (OMIM 193400) -> von Willebrand Disease, Type 1
VWF (OMIM 613554) -> von Willebrand Disease, Type 2
VWF (OMIM 277480) -> von Willebrand Disease, Type 3
